# HP_SINUS_BRADYCARDIA

Organism: Homo sapiens
Source: MSigDB 2026.2.Hs, Human Phenotype Ontology

Sinus bradycardia. Bradycardia related to a mean resting sinus rate of less than 50 beats per minute. [https://orcid.org/0000-0002-0736-9199]

Members (23):
- ALPK3 (alpha kinase 3)
- POPDC1 (popeye domain cAMP effector 1)
- LMNA (lamin A/C)
- POPDC2 (popeye domain cAMP effector 2)
- TBX5 (T-box transcription factor 5)
- MYO1H (myosin IH)
- DST (dystonin)
- EMD (emerin)
- PRKAG2 (protein kinase AMP-activated non-catalytic subunit gamma 2)
- KCNA5 (potassium voltage-gated channel subfamily A member 5)
- KCNE1 (potassium voltage-gated channel subfamily E regulatory subunit 1)
- SCN5A (sodium voltage-gated channel alpha subunit 5)
- HEPHL1 (hephaestin like 1)
- FEM1B (fem-1 homolog B)
- CALM2 (calmodulin 2)
- TNNT2 (troponin T2, cardiac type)
- CACNA1C (calcium voltage-gated channel subunit alpha1 C)
- HCN4 (hyperpolarization activated cyclic nucleotide gated potassium channel 4)
- GNB2 (G protein subunit beta 2)
- CAV3 (caveolin 3)
- TNNI3K (TNNI3 interacting kinase)
- ANK2 (ankyrin 2)
- GFM2 (GTP dependent ribosome recycling factor mitochondrial GFM2)

Exact source: HP:0001688
